# positive regulation of smooth muscle hypertrophy (GO:1905149)

Organism: Homo sapiens
Source: miEAA, GO Annotations mature

microRNAs (1):
hsa-miR-17-5p
